# Hip Dislocation

Organism: Homo sapiens
Source: Rat Genome Database disease ontology annotations
Evidence codes: IAGP association of genotype and phenotype

Displacement of the femur bone from its normal position at the HIP JOINT.

Genes annotated directly (22):
- CLCN3 (Cl-/H+ antiporter 3): IAGP from ClinVar PMID:25741868
- PIEZO2 (piezo type mechanosensitive ion channel component 2): IAGP from ClinVar PMID:24726473
- ASXL3 (ASXL transcriptional regulator 3): IAGP from ClinVar PMID:25741868
- ZCCHC8 (zinc finger CCHC-type containing 8): IAGP from ClinVar PMID:25741868
- COL27A1 (collagen type XXVII alpha 1 chain): IAGP from ClinVar
- PYCR1 (pyrroline-5-carboxylate reductase 1): IAGP from ClinVar PMID:19648921; IAGP from ClinVar PMID:25741868
- SLC19A3 (solute carrier family 19 member 3): IAGP from ClinVar PMID:25741868
- MEF2C (myocyte enhancer factor 2C): IAGP from ClinVar PMID:25741868
- CHMP1A (charged multivesicular body protein 1A): IAGP from ClinVar
- DYNC1H1 (dynein cytoplasmic 1 heavy chain 1): IAGP from ClinVar PMID:25741868
- SNW1 (SNW domain containing 1): IAGP from ClinVar PMID:25741868
- CHST3 (carbohydrate sulfotransferase 3): IAGP from ClinVar PMID:25741868
- ECEL1 (endothelin converting enzyme like 1): IAGP from ClinVar PMID:25741868
- CHAMP1 (chromosome alignment maintaining phosphoprotein 1): IAGP from ClinVar PMID:23020937
- MT-ND1 (mitochondrially encoded NADH dehydrogenase 1): IAGP from ClinVar PMID:23246842
- TPM3 (tropomyosin 3): IAGP from ClinVar PMID:25741868
- ASPN (asporin): susceptibility, IAGP PMID:21329514
- KDM3B (lysine demethylase 3B): IAGP from ClinVar PMID:25741868
- COL6A1 (collagen type VI alpha 1 chain): IAGP from ClinVar PMID:25741868
- TLK2 (tousled like kinase 2): IAGP from ClinVar PMID:25741868
- MECP2 (methyl-CpG binding protein 2): IAGP from ClinVar PMID:11309367
- TOR1A (torsin family 1 member A): IAGP from ClinVar PMID:18827015

Identifier: DOID:9007078
Synonyms: Hip Dislocations; Hip Displacement; Hip Displacements; Hip Dysplasia
Parent terms: is a Joint Dislocations; is a Hip Injuries
